Organism: Caenorhabditis elegans
Source: WormCat

Genes (6):
- abf-5 (AntiBacterial Factor related)
- abf-2 (Antibacterial factor-related peptide 2)
- abf-6 (AntiBacterial Factor related)
- abf-4 (AntiBacterial Factor related)
- abf-3 (AntiBacterial Factor related)
- abf-1 (Antibacterial factor-related peptide 1)

Category: Stress response: pathogen: ASABF
